# phosphate ion transport

Organism: Xenopus laevis
Source: Gene Ontology annotations
Aspect: biological process
Evidence codes: IEA electronic annotation; ISS sequence or structural similarity

The directed movement of phosphate ions into, out of or within a cell, or between cells, by means of some agent such as a transporter or pore.

Genes annotated directly (1):
- slc17a7.S (solute carrier family 17 (vesicular glutamate transporter), member 7 S homeolog): acts upstream of or within, ISS

Genes annotated directly: acts upstream of or within, IEA (4):
- slc20a1.L (solute carrier family 20 member 1 L homeolog)
- slc20a1.S (solute carrier family 20 member 1 S homeolog)
- slc20a2.S (solute carrier family 20 (phosphate transporter), member 2 S homeolog)
- slc20a2.L (solute carrier family 20 (phosphate transporter), member 2 L homeolog)

Further genes annotated to more specific terms (8):
slc34a3.L, ankh.S, slc25a3.S, slc37a2.L, slc34a2.L, xpr1.L, slc25a3.L, slc34a2.S

Identifier: GO:0006817
Parent terms: is a inorganic anion transport
Child terms with annotated genes: phosphate ion transmembrane transport (5); sodium-dependent phosphate transport (4)
